# Pemphigus and fogo selvagem

Organism: Homo sapiens
Source: Enrichr library Rare Diseases AutoRIF Gene Lists
Set type: genes associated with a disease
Resource: https://amp.pharm.mssm.edu/geneshot/

Genes (13):
- ARVCF (ARVCF delta catenin family member)
- BOLL (boule RNA binding protein)
- CD68 (CD68 molecule)
- DSG1 (desmoglein 1)
- DSG2 (desmoglein 2)
- DSG3 (desmoglein 3)
- DSG4 (desmoglein 4)
- F11R (F11 receptor)
- FOXP3 (forkhead box P3)
- KIT (KIT proto-oncogene, receptor tyrosine kinase)
- MYZAP (myocardial zonula adherens protein)
- PKP4 (plakophilin 4)
- TARS1 (threonyl-tRNA synthetase 1)
